Set: Steroid hormone precursor biosynthesis
Species: Homo sapiens
Database: Harmonizome dataset WikiPathways Pathways 2024
Link: https://www.wikipathways.org/pathways/WP5277.html
Set type: pathway
Association: protein-pathway associations from curated pathways
Measurement: association by literature curation

Genes (9):
AKR1C1, AKR1D1, CYP11A1, CYP17A1, CYP21A2, HSD3B1, HSD3B2, SRD5A1, SRD5A2
